Organism: Escherichia coli K-12
Source: Gene Ontology annotations
Aspect: biological process
Evidence codes: EXP inferred from experiment; IBA biological aspect of ancestor; IDA direct assay; IEA electronic annotation; IGI genetic interaction; IMP mutant phenotype

Genes annotated directly (24):
- clpA (ATP-dependent Clp protease ATP-binding subunit ClpA): acts upstream of or within, EXP PMID:9573050
- dcp (peptidyl-dipeptidase Dcp): acts upstream of or within, IMP PMID:216006 | involved in, IEA; IBA
- degP (periplasmic serine endoprotease DegP): acts upstream of or within, IDA PMID:18505836; IDA PMID:2180903; IMP PMID:3278319 | involved in, IEA
- degQ (periplasmic serine endoprotease): acts upstream of or within, EXP PMID:8576051 | involved in, IEA
- degS (serine endoprotease): acts upstream of or within, IDA PMID:19706448; IMP PMID:19836340 | involved in, IEA; IBA
- ftsH (ATP-dependent zinc metalloprotease FtsH): acts upstream of or within, IMP PMID:7724592; EXP PMID:7753838; IDA PMID:7781608; IDA PMID:8980112 | involved in, IEA; IBA
- glpG (rhomboid protease GlpG): acts upstream of or within, IDA PMID:12225666; IDA PMID:15616571; IDA PMID:16216077; IMP PMID:16216077 | involved in, IEA
- hslU (ATPase component of the HslVU protease): involved in, IDA PMID:10693812
- hslV (peptidase component of the HslVU protease): involved in, IDA PMID:10693812; IEA
- htpX (protease HtpX): acts upstream of or within, IDA PMID:16076848 | involved in, IEA; IBA
- iap (alkaline phosphatase isozyme conversion protein): involved in, IEA; IBA
- lepB (signal peptidase I): acts upstream of or within, IDA PMID:10891078; IMP PMID:15195997 | involved in, IEA
- lon (Lon protease): acts upstream of or within, IDA PMID:6458036 | involved in, IEA
- ompT (omptin family outer membrane protease OmpT): acts upstream of or within, IMP PMID:3277950 | involved in, IEA
- pepA (aminopeptidase A/I): involved in, IEA; IBA
- pepB (aminopeptidase B): acts upstream of or within, IDA PMID:20350528 | involved in, IEA; IBA
- pepN (aminopeptidase N): acts upstream of or within, IMP PMID:14663077 | involved in, IEA
- pepP (Xaa-Pro aminopeptidase): involved in, IBA
- pepQ (Xaa-Pro dipeptidase): involved in, IBA
- prc (tail-specific protease): acts upstream of or within, IMP PMID:25426869; IDA PMID:8520476 | involved in, IEA
- ptrA (protease 3): acts upstream of or within, IDA PMID:374413; IDA PMID:7037737 | involved in, IEA; IBA
- sohB (S49 peptidase family protein): acts upstream of or within, IGI with degP PMID:1885549 | involved in, IEA; IBA
- yfbL (putative peptidase YfbL): involved in, IEA; IBA
- ypdF (aminopeptidase YpdF): acts upstream of or within, IDA PMID:15901689 | involved in, IBA

Genes annotated directly: involved in, IEA (30):
- bepA (beta-barrel assembly-enhancing protease)
- clpP (ATP-dependent Clp protease proteolytic subunit)
- clpS (specificity factor for ClpA-ClpP chaperone-protease complex)
- dacA (D-alanyl-D-alanine carboxypeptidase DacA)
- dacB (peptidoglycan DD-endopeptidase DacB)
- dacC (D-alanyl-D-alanine carboxypeptidase DacC)
- dacD (D-alanyl-D-alanine carboxypeptidase DacD)
- ddpX (D-alanyl-D-alanine dipeptidase)
- elaD (protease ElaD)
- lexA (DNA-binding transcriptional repressor LexA)
- loiP (metalloprotease LoiP)
- lspA (lipoprotein signal peptidase)
- map (methionine aminopeptidase)
- mepA (peptidoglycan DD-endopeptidase/peptidoglycan LD-endopeptidase)
- mpaA (murein tripeptide amidase A)
- pbpG (peptidoglycan DD-endopeptidase PbpG)
- pepD (peptidase D)
- pepE (peptidase E)
- pepT (peptidase T)
- pqqL (periplasmic metalloprotease)
- prlC (oligopeptidase A)
- ptrB (oligopeptidase B)
- rseP (intramembrane zinc metalloprotease RseP)
- sppA (protease IV, a signal peptide peptidase)
- tldD (metalloprotease subunit TldD)
- tldE (metalloprotease subunit TldE)
- ycaL (periplasmic protease YcaL)
- ycbZ (putative ATP-dependent protease YcbZ)
- ydgD (putative serine protease YdgD)
- yjfP (carboxylesterase)

Further genes annotated to more specific terms (9):
hybD, ggt, hycI, psd, panZ, hyaD, panD, speD, iaaA

GO term: proteolysis
The hydrolysis of proteins into smaller polypeptides and/or amino acids by cleavage of their peptide bonds.
Identifier: GO:0006508
Synonyms: peptidolysis
Parent terms: is a protein metabolic process
Child terms with annotated genes: protein processing (10); self proteolysis (2)
